Organism: Homo sapiens
Source: MSigDB 2026.2.Hs, GO biological process

Members (10):
- C5 (complement C5)
- CD200 (CD200 molecule)
- CD200R1 (CD200 receptor 1)
- DDT (D-dopachrome tautomerase)
- EMILIN1 (elastin microfibril interfacer 1)
- MIF (macrophage migration inhibitory factor)
- MIR128-1 (microRNA 128-1)
- MIR24-1 (microRNA 24-1)
- SLAMF8 (SLAM family member 8)
- STAP1 (signal transducing adaptor family member 1)

Set: GOBP_NEGATIVE_REGULATION_OF_MACROPHAGE_MIGRATION
negative regulation of macrophage migration
Exact source: GO:1905522
